Organism: Homo sapiens
Source: Harmonizome dataset GeneRIF Biological Term Annotations
Set type: biological term
Association: gene-biological term associations from literature-supported statements describing functions of genes
Measurement: association by literature curation

Genes (27):
HPS4, NPY2R, SLC31A1, GAPDHS, HLA-DQB1, RAB9A, RPLP0, PRKAB2, HPS1, PRKAG3, DHX58, NPY4R, AGT, NAAA, HLA-DQA1, RECQL4, MCTS1, DSG1, OPRM1, GART, PRKAA2, TPSAB1, FGFR1, TOP2A, CYP3A4,
SPOCK2, STT3B

Gene set: insect
